Organism: Homo sapiens
Source: MSigDB 2026.2.Hs, GO biological process

Members (10):
NPR2, NPPC, CTDSPL2, POR, RARG, ATF2, SOX9, TSKU, STC1, CER1

Set: GOBP_GROWTH_PLATE_CARTILAGE_DEVELOPMENT
growth plate cartilage development
Exact source: GO:0003417
